Relations of Homo sapiens BANK1 in curated interaction databases, through Pathway Commons

BANK1 interacts with BLK (IntAct/BioGRID) [PMID 21978998, 26821283]; FMR1 (IntAct) [PMID 31413325]; ITPR1 (BioGRID/HPRD) [PMID 11782428]; ITPR2 (HPRD) [PMID 11782428]; LYN (IntAct/BioGRID/HPRD) [PMID 11782428]; MYD88 (BioGRID) [PMID 31243359]; PRKN (BioGRID) [PMID 35256949]; RNF123 (BioGRID) [PMID 29676528]; SERPINH1 (IntAct/BioGRID) [PMID 30021884]; TRAF6 (BioGRID) [PMID 31243359]; YWHAQ (BioGRID) [PMID 20618440]; YWHAZ (IntAct) [PMID 20618440].